# microcephaly

Organism: Drosophila melanogaster
Source: Alliance of Genome Resources disease annotations
Evidence codes: IEA electronic annotation

A congenital nervous system abnormality that is characterized by a significantly smaller than normal head in infants.

Associated genes (68):
- nero (nero): implicated via orthology, IEA based on DOHH (Hsa)
- cnn (centrosomin): implicated, CEA (cnn<HK21>|P{EP}mad2<G6595>) PMID:28351851 | implicated via orthology, IEA based on CDK5RAP2 (Hsa), Cdk5rap2 (Mmu)
- AsnRS (Asparaginyl-tRNA synthetase): implicated via orthology, IEA based on NARS1 (Hsa)
- TrpRS (Tryptophanyl-tRNA synthetase): implicated via orthology, IEA based on WARS1 (Hsa)
- GEFmeso (Guanine nucleotide exchange factor in mesoderm): implicated via orthology, IEA based on PLEKHG2 (Hsa)
- Tpc1 (Thiamine pyrophosphate carrier protein 1): implicated via orthology, IEA based on SLC25A19 (Hsa)
- kat80 (katanin 80): implicated, CEA (P{GD8181}unspecified) PMID:25521378; CEA (P{KK100477}unspecified) PMID:25521378; CEA (P{GD13808}unspecified) PMID:25521378
- Wdr81 (WD repeat domain 81): implicated, CEA (P{TRiP.HMJ22542}unspecified) PMID:28969387; CEA (P{KK102429}unspecified) PMID:28969387
- rdx (roadkill): implicated via orthology, IEA based on SPOP (Hsa)
- NSD (Nuclear receptor binding SET domain protein): implicated via orthology, IEA based on NSD1 (Hsa)
- SdicB (Sperm-specific dynein intermediate chain B): implicated via orthology, IEA based on DYNC1I2 (Hsa)
- Plap (Phospholipase A2 activator protein): implicated via orthology, IEA based on PLAA (Hsa)
- Sdic1 (Sperm-specific dynein intermediate chain 1): implicated via orthology, IEA based on DYNC1I2 (Hsa)
- CG2224 (uncharacterized protein): implicated via orthology, IEA based on STAMBP (Hsa)
- Csl4 (Csl4): implicated via orthology, IEA based on CSL4 (Sce)
- eEF5 (eukaryotic translation elongation factor 5): implicated via orthology, IEA based on EIF5A (Hsa)
- Prosbeta6 (Proteasome beta6 subunit): implicated via orthology, IEA based on PSMB1 (Hsa), psmb1 (Dre)
- AsnS (Asparagine synthetase): implicated via orthology, IEA based on ASNS (Hsa)
- CG5757 (uncharacterized protein): implicated via orthology, IEA based on DTYMK (Hsa)
- Sdic2 (Sperm-specific dynein intermediate chain 2): implicated via orthology, IEA based on DYNC1I2 (Hsa)
- betaCOP (Coat Protein (coatomer) beta): implicated via orthology, IEA based on COPB1 (Hsa)
- rad50 (rad50): implicated via orthology, IEA based on RAD50 (Hsa)
- AlaRS-m (Alanyl-tRNA synthetase, mitochondrial): implicated via orthology, IEA based on ALA1 (Sce)
- Exo70 (Exocyst 70): implicated via orthology, IEA based on exoc7 (Dre)
- kz (kurz): implicated via orthology, IEA based on ECM16 (Sce)
- Manf (Mesencephalic astrocyte-derived neurotrophic factor): implicated via orthology, IEA based on MANF (Hsa)
- asl (asterless): implicated, CEA (asl<mecD>|P{EP}mad2<G6595>) PMID:28351851
- Ankle2 (Ankle2): implicated, CEA (Ankle2<A>) PMID:25259927
- sw (short wing): implicated via orthology, IEA based on DYNC1I2 (Hsa)
- alphaTub84D (alpha-Tubulin at 84D): implicated via orthology, IEA based on TUBA1A (Hsa)
- Wdr62 (WD repeat domain 62): implicated, CEA (Wdr62<Δ3-9>) PMID:26804909; CEA (Wdr62<Δ2a>) PMID:26804909
- SdicA (Sperm-specific dynein intermediate chain A): implicated via orthology, IEA based on DYNC1I2 (Hsa)
- Tti1 (Telo2 interacting protein 1): implicated via orthology, IEA based on TTI1 (Hsa)
- eco (Establishment of cohesion): implicated via orthology, IEA based on ESCO2 (Hsa)
- Sas-4 (Spindle assembly abnormal 4): implicated, CEA (P{lacW}Sas-4<s2214>|P{EP}mad2<G6595>) PMID:28351851; CEA (P{lacW}Sas-4<s2214>|Mad1<1>) PMID:28351851; CEA (P{lacW}Sas-4<s2214>) PMID:16814722; 1 more
- Pus7 (Pseudouridine synthase 7): implicated via orthology, IEA based on PUS7 (Sce)
- pn (prune): implicated via orthology, IEA based on PRUNE1 (Hsa)
- asp (abnormal spindle): implicated, CEA (asp<E3>) PMID:24142104; CEA (asp<L1>|asp<E3>) PMID:24142104; CEA (asp<1>|asp<E3>) PMID:24142104; 4 more | implicated via orthology, IEA based on Aspm (Mmu), aspm (Dre), aspm-1 (Cel)
- CysRS (Cysteinyl-tRNA synthetase): implicated via orthology, IEA based on CARS1 (Hsa), CRS1 (Sce)
- betaTub56D (beta-Tubulin at 56D): implicated via orthology, IEA based on Tubb5 (Mmu)
- MCPH1 (Microcephalin): implicated, CEA (MCPH1<d2>) PMID:17895363; CEA (MCPH1<d1>) PMID:17895363; CEA (Df(2R)BSC39|MCPH1<d1>) PMID:17895363 | implicated via orthology, IEA based on MCPH1 (Hsa), Mcph1 (Mmu)
- Ctu2 (Cytosolic thiouridylase subunit 2): implicated via orthology, IEA based on CTU2 (Hsa)
- alphaTub84B (alpha-Tubulin at 84B): implicated via orthology, IEA based on TUBA1A (Hsa)
- AlaRS (Alanyl-tRNA synthetase): implicated via orthology, IEA based on ALA1 (Sce)
- CG31145 (uncharacterized protein): implicated via orthology, IEA based on FAM20C (Hsa)
- Adar (Adenosine deaminase acting on RNA): implicated via orthology, IEA based on ADARB1 (Hsa)
- ana3 (anastral spindle 3): implicated via orthology, IEA based on RTTN (Hsa)
- Dna2 (DNA replication helicase/nuclease 2): implicated via orthology, IEA based on DNA2 (Sce)
- SdicC (Sperm-specific dynein intermediate chain C): implicated via orthology, IEA based on DYNC1I2 (Hsa)
- Mad1 (Mitotic arrest-deficient 1): implicated, CEA (Mad1<1>) PMID:28351851; CEA (P{lacW}Sas-4<s2214>|Mad1<1>) PMID:28351851
- mad2 (mad2): implicated, CEA (asl<mecD>|P{EP}mad2<G6595>) PMID:28351851; CEA (mad2<Δ>) PMID:17417628; CEA (P{lacW}Sas-4<s2214>|P{EP}mad2<G6595>) PMID:28351851; 3 more
- sti (sticky): implicated via orthology, IEA based on Cit (Rno)
- dia (diaphanous): implicated, CEA (P{PZ}dia<1>|Df(2L)ED1317) PMID:39047090; CEA (P{PZ}dia<1>) PMID:39047090; CEA (P{?PZ}dia<5>) PMID:39047090; 1 more
- Cypl (Cyclophilin-like): implicated via orthology, IEA based on Ppil1 (Mmu)
- beta'COP (Coat Protein (coatomer) beta'): implicated via orthology, IEA based on Copb2 (Mmu)
- nudE (nudE): implicated via orthology, IEA based on NDE1 (Hsa)
- Atpalpha (Na pump alpha subunit): implicated via orthology, IEA based on ATP1A2 (Hsa)
- CG14618 (uncharacterized protein): implicated via orthology, IEA based on TRM10 (Sce), TRMT10A (Hsa)
- PPP1R15 (Protein phosphatase 1 regulatory subunit 15): implicated via orthology, IEA based on PPP1R15B (Hsa)
- Sh (Shaker): implicated via orthology, IEA based on KCNA4 (Hsa)
- bchs (blue cheese): implicated via orthology, IEA based on WDFY3 (Hsa)
- Sdic4 (Sperm-specific dynein intermediate chain 4): implicated via orthology, IEA based on DYNC1I2 (Hsa)
- Tpc2 (Thiamine pyrophosphate carrier protein 2): implicated via orthology, IEA based on SLC25A19 (Hsa)
- CG6962 (uncharacterized protein): implicated via orthology, IEA based on SMPD4 (Hsa)
- Sdic3 (Sperm-specific dynein intermediate chain 3): implicated via orthology, IEA based on DYNC1I2 (Hsa)
- CG2201 (uncharacterized protein): implicated via orthology, IEA based on CKI1 (Sce)
- CG42557 (uncharacterized protein): implicated via orthology, IEA based on CCDC32 (Hsa)
- CG4849 (uncharacterized protein): implicated via orthology, IEA based on EFTUD2 (Hsa)

Further genes annotated to more specific terms (83):
ALiX, alphaTub67C, alphaTub85E, barr, Blm, Bub1, BubR1, cana, Cap-D2, Cap-D3, CASK, Cdk4, Cep135, cerv, CG10366, CG11007, CG11899, CG12728, CG17883, CG32069, CG32756, CG42299, CG42300, CG4282, CG4707,
CG5087, CG6254, CG6287, CG8388, CG8950, CG9107, cmet, Col4a1, dco, Dsp1, Eaat1, eIF2γ, enok, Glos, Grip163, Grip75, Grip84, hd, HisT, hth, Klp61F, Lam, LamC, MED17, mei-41,
mute, NANS, neb, Nhe3, Nup107, Nup133, Nup37, pch2, ph-d, ph-p, Plp, PNKP, PTPMT1, qjt, Rab18, Rab3-GAP, Rab3GAP1, RpL10, SAK, Sas-6, SerRS, SMC5, t-Grip84, Tcs1, Tcs3,
Tcs5, Tcs6, Vps13, Vps13B, wls, wuho, Yip1d1, zfh1

Identifier: DOID:10907
Synonyms: Congenital microcephaly; Microcephalies; microcephalus; microencephaly; Severe Congenital Microcephalies; Severe Congenital Microcephaly
Parent terms: is a congenital nervous system abnormality; is a Malformations of Cortical Development, Group I; is a Craniofacial Abnormalities
Child terms with annotated genes: PHGDH deficiency (1); PSAT deficiency (1); neurodevelopmental disorder with microcephaly, absent speech, and hypotonia (1); Warburg micro syndrome (4); porencephaly (1); microcephaly with or without chorioretinopathy, lymphedema, or mental retardation (1); Mowat-Wilson syndrome (1); MEHMO syndrome (1); syndromic X-linked intellectual disability Najm type (3); Christianson syndrome (1); severe combined immunodeficiency 124 (2); Seckel syndrome 1 (1); Seckel syndrome 4 (1); Arboleda-Tham syndrome (1); primary microcephaly (40); Zaki syndrome (1); spastic tetraplegia, thin corpus callosum, and progressive microcephaly (1); neurodevelopmental disorder with microcephaly, ataxia, and seizures (1); Li-Takada-Miyake syndrome (1); neurodevelopmental disorder with ataxia and brain abnormalities (1); neurodevelopmental disorder with dysmorphic facies, brain anomalies, and seizures (1); microcephaly, epilepsy, and diabetes syndrome (2); neurodevelopmental disorder with microcephaly, cortical malformations, and spasticity (1); Neu-Laxova syndrome 1 (1); mandibulofacial dysostosis, Guion-Almeida type (1); microcephaly, seizures, and developmental delay (1); spondyloepimetaphyseal dysplasia, Genevieve-type (1); mosaic variegated aneuploidy syndrome (3); Galloway-Mowat syndrome (7); microcephaly, growth deficiency, seizures, and brain malformations (1); neurodevelopmental disorder with microcephaly, cataracts, and renal abnormalities (1); intellectual developmental disorder with abnormal behavior, microcephaly, and short stature (1); complex cortical dysplasia with other brain malformations 15 (2); microcephaly-micromelia syndrome (1); infantile cerebral and cerebellar atrophy with postnatal progressive microcephaly (1); Kaufman oculocerebrofacial syndrome (1); Cohen syndrome (2); cleft palate, cardiac defects, and intellectual disability (1); syndromic microphthalmia 13 (1); lissencephaly 3 (4); lissencephaly 4 (1); lissencephaly 6 (1); Microcephalic Osteodysplastic Primordial Dwarfism (1); Microcephaly and Chorioretinopathy (3); Microcephaly, Growth Restriction, and Increased Sister Chromatid Exchange (6)
